Organism: Homo sapiens
Source: miEAA, NPInter mature

microRNAs (5):
hsa-miR-127-5p, hsa-miR-193b-3p, hsa-miR-328-3p, hsa-miR-3529-5p, hsa-miR-379-3p

microRNA set: GMPPB
